Organism: Bos taurus
Source: Gene Ontology annotations
Aspect: biological process
Evidence codes: IEA electronic annotation; ISS sequence or structural similarity

Genes annotated directly (1):
- XBP1 (X-box binding protein 1): involved in, ISS

Genes annotated directly: involved in, IEA (5):
- DCSTAMP (dendrocyte expressed seven transmembrane protein)
- TCF7 (transcription factor 7)
- LEF1 (lymphoid enhancer binding factor 1)
- RUFY4 (RUN and FYVE domain containing 4)
- SHPK (sedoheptulokinase)

Further genes annotated to more specific terms (3):
- IL4 (interleukin 4)
- JAK3 (Janus kinase 3)
- STAT6 (signal transducer and activator of transcription 6)

GO term: cellular response to interleukin-4
Any process that results in a change in state or activity of a cell (in terms of movement, secretion, enzyme production, gene expression, etc.) as a result of an interleukin-4 stimulus.
Identifier: GO:0071353
Synonyms: cellular response to IL-4
Parent terms: is a response to interleukin-4; is a cellular response to cytokine stimulus
Child terms with annotated genes: interleukin-4-mediated signaling pathway (3)
